microRNA set: positive regulation of telomerase RNA localization to Cajal body (GO:1904874)
Species: Mus musculus
Database: miEAA, GO Annotations indirect mature

microRNAs (19):
mmu-miR-3087-3p, mmu-miR-302a-3p, mmu-miR-302b-3p, mmu-miR-294-3p, mmu-miR-3110-5p, mmu-miR-297a-5p, mmu-miR-3470b, mmu-miR-150-5p, mmu-miR-302d-3p, mmu-miR-378a-3p, mmu-miR-295-3p, mmu-miR-5125, mmu-miR-434-3p, mmu-miR-291a-3p, mmu-miR-1896, mmu-miR-5127, mmu-miR-1971, mmu-miR-105, mmu-miR-1981-5p
